Organism: Homo sapiens
Source: MSigDB 2026.2.Hs, GO biological process

Members (7):
JMJD4, JMJD6, JMJD7, P3H3, P3H4, VIPAS39, VPS33B

Gene set: GOBP_PEPTIDYL_LYSINE_HYDROXYLATION
peptidyl-lysine hydroxylation
Exact source: GO:0017185
